Organism: Homo sapiens
Source: miEAA, NPInter mature

microRNAs (105):
hsa-miR-1-3p, hsa-miR-101-3p, hsa-miR-103b, hsa-miR-106a-3p, hsa-miR-1182, hsa-miR-124-3p, hsa-miR-125a-3p, hsa-miR-1271-5p, hsa-miR-1283, hsa-miR-139-3p, hsa-miR-140-3p, hsa-miR-144-3p, hsa-miR-1468-5p, hsa-miR-15b-3p, hsa-miR-183-3p, hsa-miR-190a-5p, hsa-miR-190b-5p, hsa-miR-1914-3p, hsa-miR-198, hsa-miR-19a-3p, hsa-miR-19b-1-5p, hsa-miR-200c-3p, hsa-miR-202-3p, hsa-miR-203a-3p, hsa-miR-206,
hsa-miR-218-1-3p, hsa-miR-222-3p, hsa-miR-224-3p, hsa-miR-2276-3p, hsa-miR-3120-3p, hsa-miR-3134, hsa-miR-3159, hsa-miR-32-3p, hsa-miR-329-3p, hsa-miR-330-3p, hsa-miR-338-3p, hsa-miR-342-3p, hsa-miR-34b-3p, hsa-miR-362-3p, hsa-miR-371a-3p, hsa-miR-373-3p, hsa-miR-377-3p, hsa-miR-378a-3p, hsa-miR-378b, hsa-miR-378c, hsa-miR-378d, hsa-miR-378e, hsa-miR-378f, hsa-miR-378h, hsa-miR-378i,
hsa-miR-379-3p, hsa-miR-380-3p, hsa-miR-410-3p, hsa-miR-411-3p, hsa-miR-422a, hsa-miR-4255, hsa-miR-4264, hsa-miR-4269, hsa-miR-4282, hsa-miR-4305, hsa-miR-433-3p, hsa-miR-4458, hsa-miR-449c-3p, hsa-miR-4500, hsa-miR-466, hsa-miR-493-3p, hsa-miR-506-3p, hsa-miR-513b-5p, hsa-miR-513c-5p, hsa-miR-514b-3p, hsa-miR-518a-3p, hsa-miR-520d-3p, hsa-miR-524-3p, hsa-miR-527, hsa-miR-539-5p,
hsa-miR-541-3p, hsa-miR-545-3p, hsa-miR-548a-3p, hsa-miR-548c-3p, hsa-miR-548e-3p, hsa-miR-548f-3p, hsa-miR-548m, hsa-miR-552-3p, hsa-miR-554, hsa-miR-559, hsa-miR-574-3p, hsa-miR-582-3p, hsa-miR-603, hsa-miR-607, hsa-miR-613, hsa-miR-615-3p, hsa-miR-616-3p, hsa-miR-622, hsa-miR-626, hsa-miR-636, hsa-miR-646, hsa-miR-654-3p, hsa-miR-655-3p, hsa-miR-708-3p, hsa-miR-764,
hsa-miR-766-3p, hsa-miR-767-3p, hsa-miR-888-3p, hsa-miR-96-3p, hsa-miR-98-5p

microRNA set: KIF2A
